Organism: Bos taurus
Source: Gene Ontology annotations
Aspect: molecular function
Evidence codes: IBA biological aspect of ancestor; IDA direct assay; IEA electronic annotation

Genes annotated directly (2):
- DSEL (dermatan sulfate epimerase like): enables, IBA
- DSE (dermatan sulfate epimerase): enables, IDA PMID:16505484; IEA; IBA

GO term: chondroitin-glucuronate 5-epimerase activity
Catalysis of the reaction: chondroitin D-glucuronate = dermatan L-iduronate.
Identifier: GO:0047757
Parent terms: is a racemase and epimerase activity, acting on carbohydrates and derivatives
